# 2-keto-3-deoxygluconate:proton symporter activity

Organism: Escherichia coli K-12
Source: Gene Ontology annotations
Aspect: molecular function
Evidence codes: IDA direct assay; IEA electronic annotation

Enables the transfer of a solute or solutes from one side of a membrane to the other according to the reaction: 2-keto-3-deoxygluconate(out) + H+(out) = 2-keto-3-deoxygluconate(in) + H+(in).

Genes annotated directly (1):
- kdgT (2-dehydro-3-deoxy-D-gluconate:H(+) symporter): enables, IDA PMID:15555; IEA

Identifier: GO:0015649
Synonyms: 2-keto-3-deoxygluconate:hydrogen symporter activity
Parent terms: is a carbohydrate:proton symporter activity; is a monocarboxylic acid transmembrane transporter activity; is a monosaccharide transmembrane transporter activity; is a secondary active monocarboxylate transmembrane transporter activity
